glycerophosphocholine phosphodiesterase activity (GO:0047389)
Homo sapiens, miEAA, GO Annotations indirect mature

microRNAs (17):
hsa-miR-103a-3p hsa-miR-107 hsa-miR-10a-5p hsa-miR-10b-5p hsa-miR-1184 hsa-miR-203a-3p hsa-miR-302c-5p hsa-miR-3143 hsa-miR-4310 hsa-miR-504-5p hsa-miR-510-3p hsa-miR-543 hsa-miR-552-5p hsa-miR-590-3p hsa-miR-7157-5p hsa-miR-769-5p hsa-miR-7848-3p
